Organism: Mus musculus
Source: Gene Ontology annotations
Aspect: molecular function
Evidence codes: IBA biological aspect of ancestor; IEA electronic annotation; IPI physical interaction; ISO sequence orthology

Genes annotated directly (6):
- Spata6l (spermatogenesis associated 6 like): enables, IEA
- Myoc (myocilin): enables, IEA; ISO
- Spata6 (spermatogenesis associated 6): enables, IPI with Myl6 PMID:25605924; IEA; IBA
- Cxcr4 (C-X-C motif chemokine receptor 4): enables, ISO
- Myo19 (myosin XIX): enables, IPI with Myl12b (has input Myl12b) PMID:24825904; IPI with Myl9 (has input Myl9) PMID:24825904
- Mylk2: enables, IBA; ISO

Further genes annotated to more specific terms (1):
Iqgap3

GO term: myosin light chain binding
Binding to a light chain of a myosin complex.
Identifier: GO:0032027
Parent terms: is a myosin binding
Child terms with annotated genes: myosin VI light chain binding (1)
